microRNA set: negative regulation of retinal cone cell fate commitment (GO:0060226)
Species: Mus musculus
Database: miEAA, GO Annotations indirect mature

microRNAs (14):
mmu-miR-129-5p, mmu-miR-290a-5p, mmu-miR-292a-5p, mmu-miR-297b-3p, mmu-miR-376c-3p, mmu-miR-466a-3p, mmu-miR-466d-3p, mmu-miR-466e-3p, mmu-miR-466f-3p, mmu-miR-466m-3p, mmu-miR-466o-3p, mmu-miR-467f, mmu-miR-467g, mmu-miR-669f-3p
